# PMC7998619 F2

Organism: Homo sapiens
Source: Enrichr library PFOCR Pathways 2023
Set type: genes read from a pathway figure of a published paper
Resource: https://pfocr.wikipathways.org/

Genes (16):
CCL12, CCL2, CD80, CD86, CXCL8, IL6, IRF3, IRF7, IRF9, MAVS, MYD88, STAT2, TLR3, TLR7, TLR9, TNF

Study: PMC7998619
